# rhombomere 6

Organism: Mus musculus
Source: Enrichr library Allen Brain Atlas
Set type: genes expressed above or below the brain average in a brain structure
Resource: http://www.brain-map.org/

Up-regulated or higher (301):
Aanat, Abca7, Acad11, Acad8, Acbd3, Adamts10, Adamtsl2, Agpat3, Aicda, Allc, Ankrd35, Ano10, Anxa2, Anxa4, Apobr, Apoo, Arl6ip6, Armcx5, Asb14, Ascl2, Atmin, Axin1, Bcam, Bckdk, Bcl10,
Bend3, Best2, Blmh, Bpifc, Brs3, C10ORF11, C10ORF88, C12ORF65, C2cd2, Calcb, Capn1, Capn2, Casp14, Cast, Cc2d1b, Ccdc38, Ccs, Cd151, Cd55, Cda, Cenpq, Cfl2, Chodl, Ccr4, Col14a1,
Comtd1, Copb2, Crbn, CST9L, Ctrc, Cyp7a1, Cyth2, Dcun1d4, Ddx52, Dffa, Dis3, Dis3l, Dmp1, Dmrt3, Dnajb7, Dnajc5b, Dnase1, Dock11, Dock8, Dram2, Dtd1, Egf, Eif5a2, Elf4, Enkur,
Entpd3, Eral1, ERVFRD-1, Esyt1, Etfrf1, Evpl, Exog, Fabp5, Fam135a, Fbln7, Fbxo17, Fermt3, Fgf15, Folr1, Folr2, Foxa3, Frs3, Gbx2, Gcsh, Gem, Ghrh, Glra4, Glrx3, Glyat, Gml,
Gmps, Gpr157, Gpr82, Gpx2, Grin3b, Gsdmd, Gsdme, Gtse1, Gsr, Gyg1, Hal, Hars1, Hcrtr2, Hmmr, Hmox1, Hmx1, Hscb, Hsd17b2, Hspb1, Hspb8, Il7, Ing1, Ip6k3, Irak3, Isoc1,
Itga4, Itga6, Itpr3, Kcnj13, Kcnj14, KIAA1324L, Kiss1, Klhdc7a, Klhl15, Klhl8, Klrd1, Krt13, Layn, Ldlr, Lias, Lims1, Lmod2, Lrp2, Lrrc14, Lrrc27, Lrsam1, Lsm3, M6pr, MAGEA11, Mecom,
Med8, Mmel1, Mrgprf, Mrpl47, Msgn1, Msn, Msto1, Mtap, Mybphl, Myh7, Ncoa4, Ncr1, Ninj1, Nod1, Nodal, Myc, Nr2c2ap, Nrap, Nrg4, Nxph2, Ocm, Olig3, Or10j5, Or13g1, Or2b11,
Or4q3, P2rx6, Pacrg, Pappa, Pard6g, Parp16, Pax8, Pcdhga2, Pcnx3, Pcyt1a, Pcyt1b, Pdgfrl, Peli3, Pex14, Pglyrp2, Pla2g4a, Plac8, Plcd4, Polm, Pon3, Popdc3, Ppcs, Ppl, Ppp1r14b, Ppp2r2b,
Prkaa1, Prodh2, Prss37, Psma8, Ptpn18, Pwwp3b, Pmp22, Tns1, Pycr2, Rap2c, Rarres1, Rel, Rfx6, Rorc, Rpp14, Rptn, Ryk, S100a10, Sarm1, Saxo6, Scaper, Scpep1, Serpina11, SERPINA3, Sgpp1,
Shq1, Siah3, Siglec1, SIGLEC8, Sigmar1, Sit1, Slc10a4, Slc11a2, Slc17a3, Slc18a3, Slc25a47, Slc26a5, Slc35f2, Slc36a4, Slc38a4, Slc45a3, Slc4a8, Slc5a7, Slurp1, Snx8, Spink5, Spint4, Spr, Spryd4, Stk32a,
Sv2c, Syce2, Sync, Syt4, Tapt1, Tas1r3, TAS2R41, TAS2R60, TAS2R7, Tbc1d2b, Tbx15, Tc2n, Tekt5, Thtpa, Tigd4, Timm17a, Tmem160, Tmem17, Tmem207, Tmprss5, Tmprss7, Tnni3k, Tnnt2, Traf3, Trim42,
Trim72, Tshr, Tssk3, Ttbk2, Ttk, Ttc9c, Ttll12, Ublcp1, Ubqln3, Ucp3, Ufc1, Umodl1, Urb2, Vac14, Wnt2b, Wnt8b, Xpnpep2, Zcwpw1, Zfhx4, Zfp341, Zfp503, Zfp511, Zfp618, Zfp654, Zkscan2, ZNF208

Down-regulated or lower (300):
Ddx17, Ripor2, Rnf25, Pcdhga8, ZNF780A, Retreg2, Neu3, Tef, C2cd2l, Fzd3, Camk2b, Rad21, Mat2a, Anks1b, Cpne7, Ca11, Klf4, Nlgn3, St8sia2, Igfbp5, Safb, Txn2, Alas1, Dtx3, Astn1,
Pim1, Shisa7, Agap2, Pkd1, Glipr1l2, Ptprn2, Pcdh18, Rbm20, Hmgn1, Nnat, Lancl1, Igfbpl1, Kdm3a, Etv5, Runx2, Gja1, Ddx5, Fbxo22, Hmg20a, Npy1r, Ift38, Phf3, Eif2ak2, Usp30, Oaf,
Ctxn1, Kynu, Gpr26, Il22ra1, Esco1, Pum2, Ldha, Ap3m2, Rapgefl1, Celsr3, Zp1, Fbxl3, Camk2a, Itm2c, Rims3, Grm7, Dgcr8, Jund, Kif24, Unk, Grik3, Fkbp15, Bclaf1, Pcp4, Gabbr1,
Sec61a1, Ntrk2, Enoph1, Mmd, Mlph, C6ORF222, Lrrn2, Ctnnb1, Celf3, Fos, Tob1, Slc17a9, Apip, Pabpn1, Rnf114, Ccdc27, Tnrc6b, Mlf2, Rxfp3, Rdh16, Csf1r, Gria2, Ldb1, Pdzd11, Lhx9,
Cxcl14, Snai2, Lrrn3, Ppp2r2c, Efna2, Cacna1e, Kcnj9, Phf14, Grik5, Sprn, Hsd17b6, Hipk1, Hhex, Gapdh, Myt1l, Man1a2, Acox1, Cdk5r1, Syt6, Scn2a, Agbl5, Chd3, Egr1, Ajap1, Tub,
Zfp207, Cck, Shisa9, Hnrnpu, Pdxp, Zfp827, Vps33a, Dcaf12l2, Dgat2, Mprip, Rab11b, Ppic, E2f1, Ereg, Cyp46a1, Nktr, Syngap1, Sstr1, Nxph3, Six2, Klf5, Ncoa5, Eif2ak4, Zscan22, Syt1,
Man2c1, Rhbdl1, Cpsf7, Trank1, Fxn, Sfpq, Mcfd2, Scn3b, Krabd3, Zer1, Pdzd4, Zmiz2, Grk3, Barhl2, Ephx2, Rxrg, Nr1i2, Alk, Leng8, Anks4b, Atp6v0b, Bex4, Myo1b, Prrc2a, Casd1,
Bcap29, Slc24a3, Glod4, Slc30a2, Rorb, Cd47, Dgkg, Macroh2a1, Dcaf12, METTL2A, Calb1, C4ORF29, Srsf2, Plk2, Slc13a5, Doc2b, Herc1, Snx15, Kri1, Dlk2, Sdc3, Rbm5, Slc25a23, Med29, Kcnip3,
Sobp, Synpr, Eef1g, Tpd52, Ubtf, Osgep, Nherf1, ZNF644, Tmem109, Gpr146, Pisd, Nlgn2, Zmiz1, Mpp2, Gas7, Vax1, C1qc, Gria1, Il10rb, Npy, Jph4, Pcdha10, Gap43, Sox2, Fbxl16,
Cxadr, Csmd1, Zmynd11, Gnb4, Chrm1, Rgs8, Txndc12, Pes1, Vmac, Morf4l2, Igsf8, Map3k5, Snd1, Ocln, Mid1, Luc7l2, Adgrl3, Nedd4l, Optc, Cdc42bpa, Rbm34, Slc2a13, Syne1, Cdh11, Cilk1,
Pcdhga10, Pcdhga12, Slc6a1, Rnase13, Unc5d, KIAA2022, Ppp1r18, Tmc8, Matr3, Spop, Rps3, Armc5, Ncald, Tmem179b, Sdccag8, C16ORF91, Nucks1, Cdk7, Smarcd1, Grik1, Celf2, Pprc1, Kcnk10, Fkbp1a, Oxct1,
Cacna2d1, Dbn1, Rtn1, Parp8, Bex1, Hpcal4, Acot2, Phc1, Atp6v1c1, Mansc1, HMP19, Cyria, Dapk1, Cd200r1l, Tmem132a, Gga1, Kcnf1, Slc35a1, Spats2l, Sbf2, Prrc2c, Slc6a17, Lratd1, Rangap1, Rgma
